GO term: repressor ecdysone receptor complex
Species: Drosophila melanogaster
Database: Gene Ontology annotations
Description: A protein complex consisting of a heterodimer of Ecdysone receptor (EcR) and ultraspiracle (usp) plus an associated corepressor such as SMRTER, which represses transcription of target genes.
Identifier: GO:0008231
Parent terms: is a ecdysone receptor holocomplex
Aspect: cellular component
Evidence codes: IPI physical interaction

Genes annotated directly (2):
- EcR (Ecdysone receptor): part of, IPI with alien PMID:10207062
- alien (alien): part of, IPI with EcR PMID:10207062
